Disease: glottis squamous cell carcinoma
Species: Homo sapiens
Database: Alliance of Genome Resources disease annotations
Description: A squamous cell carcinoma that is located in the glottis.
Identifier: DOID:7031
Synonyms: epidermoid carcinoma of the glottis; squamous cell carcinoma of glottis
Parent terms: is a glottis carcinoma; is a Aerodigestive Tract Squamous Cell Carcinoma
Evidence codes: IEP expression pattern

Associated genes (1):
- WRAP53 (WD repeat containing antisense to TP53): marker, IEP PMID:28849066
